Organism: Homo sapiens
Source: miEAA, NPInter mature

microRNAs (2):
hsa-miR-217-5p, hsa-miR-532-3p

microRNA set: NONHSAG048056
